Organism: Xenopus laevis
Source: Gene Ontology annotations
Aspect: biological process
Evidence codes: IEA electronic annotation

Genes annotated directly (1):
- cyp11a1.S (cytochrome P450 family 11 subfamily A member 1 S homeolog): acts upstream of or within, IEA

GO term: C21-steroid hormone biosynthetic process
The chemical reactions and pathways resulting in the formation of C21-steroid hormones, steroid compounds containing 21 carbons which function as hormones.
Identifier: GO:0006700
Synonyms: C21-steroid hormone anabolism; C21-steroid hormone biosynthesis; C21-steroid hormone formation; C21-steroid hormone synthesis
Parent terms: is a C21-steroid hormone metabolic process; is a hormone biosynthetic process; is a steroid hormone biosynthetic process
